TNNI3K (TNNI3 interacting kinase)
Homo sapiens, KEA3, STRING.bind library

Content: physical partners from STRING

Interacting proteins (15):
A1BG-AS1 BIRC6 CASK CYLD DLG5 GRID2IP IGDCC3 LNX1 MAGI3 PATJ PDPK1 PDZD2 PRDX3 SGK3 TNNI3
